Gonadal Dysgenesis, 46,XY
Homo sapiens, DisGeNET, all sources

UMLS: C0018054
Class: Disease or Syndrome

Score 0.3 or more (9):
- SRY (sex determining region Y)
- NR5A1 (nuclear receptor subfamily 5 group A member 1)
- SOX9 (SRY-box transcription factor 9)
- DMRT1 (doublesex and mab-3 related transcription factor 1)
- MAP3K1 (mitogen-activated protein kinase kinase kinase 1)
- ZFPM2 (zinc finger protein, FOG family member 2)
- WT1 (WT1 transcription factor)
- DHH (desert hedgehog signaling molecule)
- CBX2 (chromobox 2)

Score below 0.1, mostly text-mined (20):
- DHX37 (DEAH-box helicase 37)
- NR0B1 (nuclear receptor subfamily 0 group B member 1)
- AMH (anti-Mullerian hormone)
- CTNNB1 (catenin beta 1)
- F8 (coagulation factor VIII)
- FGF9 (fibroblast growth factor 9)
- FLNB (filamin B)
- GATA4 (GATA binding protein 4)
- PBX1 (PBX homeobox 1)
- RAC1 (Rac family small GTPase 1)
- SOX3 (SRY-box transcription factor 3)
- TSPY1 (testis specific protein Y-linked 1)
- ZFY (zinc finger protein Y-linked)
- DDX3Y (DEAD-box helicase 3 Y-linked)
- ENTREP1 (endosomal transmembrane epsin interactor 1)
- STARD8 (StAR related lipid transfer domain containing 8)
- SGSM3 (small G protein signaling modulator 3)
- PPP2R3C (protein phosphatase 2 regulatory subunit B''gamma)
- TSPY3 (testis specific protein Y-linked 3)
- TSPY10 (testis specific protein Y-linked 10)
